# chondrodystrophy

Organism: Mus musculus
Source: Mouse Genome Informatics, Mammalian Phenotype annotations of single-gene genotypes

abnormal development of the cartilage primordia of long bones, resulting in abnormally short extremities but normal head and trunk

Genes whose perturbation gives this phenotype (20):
- Col27a1 (collagen, type XXVII, alpha 1): Col27a1<tm1.2Rpbh>/Col27a1<tm1.2Rpbh> PMID:22206015
- Ihh (Indian hedgehog): Ihh<tm1Amc>/Ihh<tm1Amc> PMID:15075292
- Creb3l2 (cAMP responsive element binding protein 3-like 2): Creb3l2<tm1Kaim>/Creb3l2<tm1Kaim> PMID:19767744
- Hspg2 (perlecan (heparan sulfate proteoglycan 2)): Hspg2<tm1Ref>/Hspg2<tm1Ref> PMID:10579729; Hspg2<tm1.1Soni>/Hspg2<tm1.1Soni> PMID:18647752
- Msx2 (msh homeobox 2): Msx2<tm1Rilm>/Msx2<tm1Rilm> PMID:10742104
- Atf2 (activating transcription factor 2): Atf2<tm1Glm>/Atf2<tm1Glm> PMID:8538792
- Sox9 (SRY (sex determining region Y)-box 9): Sox9<tm1.2Ksec>/Sox9<+> PMID:36343245
- Papss2 (3'-phosphoadenosine 5'-phosphosulfate synthase 2): Papss2<bm>/Papss2<bm> PMID:1269836
- Pthlh (parathyroid hormone-like peptide): Pthlh<tm1Hmk>/Pthlh<tm1Hmk> PMID:8314082; Pthlh<tm1Broa>/Pthlh<tm1Broa> PMID:16355280
- Prkar1a (protein kinase, cAMP dependent regulatory, type I, alpha): Prkar1a<tm1.1Geno>/Prkar1a<+> PMID:27589370
- Col2a1 (collagen, type II, alpha 1): Col2a1<tm1Prc>/Col2a1<tm1Prc> PMID:12814946; Col2a1<tm1Dshh>/Col2a1<tm1Dshh> PMID:24475193
- Cant1 (calcium activated nucleotidase 1): Cant1<tm1.2Aros>/Cant1<tm1.2Aros> PMID:30439444
- Ccn2 (cellular communication network factor 2): Ccn2<tm1Kml>/Ccn2<tm1Kml> PMID:12736220; Ccn2<tm1Mga>/Ccn2<tm1Mga> PMID:19131512
- stm (stumpy): stm/stm PMID:641946
- Slc35d1 (solute carrier family 35 (UDP-glucuronic acid/UDP-N-acetylgalactosamine dual transporter), member D1): Slc35d1<tm1Hko>/Slc35d1<tm1Hko> PMID:17952091
- Hhat (hedgehog acyltransferase): Hhat<tm1Ptch>/Hhat<tm1Ptch> PMID:15075292; Hhat<tm2Ptch>/Hhat<tm2Ptch> PMID:15075292
- Pkd1 (polycystin 1, transient receptor potential channel interacting): Pkd1<tm1Jzh>/Pkd1<tm1Jzh> PMID:11689485; Pkd1<tm2Jzh>/Pkd1<tm2Jzh> PMID:11689485
- Npr2 (natriuretic peptide receptor 2): Npr2<slw>/Npr2<slw> PMID:17728275
- pad (paddle): pad/pad PMID:7183705
- Chsy1 (chondroitin sulfate synthase 1): Chsy1<tm1Lex>/Chsy1<tm1Lex> PMID:22280990

Identifier: MP:0002657
Parent terms: is a abnormal skeleton development
